very long-chain fatty acid biosynthetic process
Xenopus laevis, Gene Ontology annotations

The chemical reactions and pathways resulting in the formation of a very long-chain fatty acid. A very long-chain fatty acid has an aliphatic tail containing more than 22 carbons.

Identifier: GO:0042761
Synonyms: very-long-chain fatty acid anabolism; very-long-chain fatty acid biosynthesis; very-long-chain fatty acid biosynthetic process; very-long-chain fatty acid formation; very-long-chain fatty acid synthesis
Parent terms: is a very long-chain fatty acid metabolic process; is a fatty acid biosynthetic process
Aspect: biological process
Evidence codes: IEA electronic annotation; ISS sequence or structural similarity

Genes annotated directly (1):
- elovl5.S (ELOVL fatty acid elongase 5 S homeolog): acts upstream of or within, IEA; ISS

Genes annotated directly: acts upstream of or within, IEA (8):
- elovl7.S (ELOVL fatty acid elongase 7 S homeolog)
- elovl7.L (ELOVL fatty acid elongase 7 L homeolog)
- elovl2.S (ELOVL fatty acid elongase 2 S homeolog)
- elovl2.L (ELOVL fatty acid elongase 2 L homeolog)
- elovl5.L (ELOVL fatty acid elongase 5 L homeolog)
- elovl4.S (ELOVL fatty acid elongase 4 S homeolog)
- elovl1.S (ELOVL fatty acid elongase 1 S homeolog)
- elovl1.L (ELOVL fatty acid elongase 1 L homeolog)
